Gene set: Vitiligo
Species: Homo sapiens
Database: Harmonizome dataset CTD Gene-Disease Associations
Description: A disorder consisting of areas of macular depigmentation, commonly on extensor aspects of extremities, on the face or neck, and in skin folds. Age of onset is often in young adulthood and the condition tends to progress gradually with lesions enlarging and extending until a quiescent state is reached. (Experimental Factor Ontology, EFO_0004208)
Link: http://ctdbase.org/detail.go?type=disease&acc=MESH:D014820
Set type: disease
Association: gene-disease associations by manual literature curation
Measurement: association by literature curation

Genes (13):
- SLA (Src like adaptor)
- MC1R (melanocortin 1 receptor)
- CD44 (CD44 molecule (IN blood group))
- CCR6 (C-C motif chemokine receptor 6)
- CASP7 (caspase 7)
- BACH2 (BACH transcriptional regulator 2)
- IKZF4 (IKAROS family zinc finger 4)
- CLNK (cytokine dependent hematopoietic cell linker)
- CD80 (CD80 molecule)
- IFIH1 (interferon induced with helicase C domain 1)
- FOXP1 (forkhead box P1)
- TOB2 (transducer of ERBB2, 2)
- SH2B3 (SH2B adaptor protein 3)
